Disease: vitamin D-dependent rickets
Species: Mus musculus
Database: Alliance of Genome Resources disease annotations
Description: A bone development disease that is characterized by softening and weakening of the bones, hypocalcemia, high levels of parathyroid hormone and hypophosphatemia.
Identifier: DOID:0080883
Parent terms: is a bone development disease; is a rickets
Child terms with annotated genes: vitamin D-dependent rickets type 2A (1); vitamin D-dependent rickets type 1A (1); vitamin D-dependent rickets type 1B (1)
Evidence codes: IEA electronic annotation

Associated genes (2):
- Vdr (vitamin D (1,25-dihydroxyvitamin D3) receptor): implicated via orthology, IEA based on vdra (Dre)
- Cyp3a13 (cytochrome P450, family 3, subfamily a, polypeptide 13): implicated via orthology, IEA based on CYP3A4 (Hsa)

Further genes annotated to more specific terms (2):
- Cyp27b1 (cytochrome P450, family 27, subfamily b, polypeptide 1)
- Cyp2r1 (cytochrome P450, family 2, subfamily r, polypeptide 1)
